Gitelman syndrome
Homo sapiens, Enrichr library Rare Diseases AutoRIF Gene Lists

Set type: genes associated with a disease
Resource: https://amp.pharm.mssm.edu/geneshot/

Genes (120):
- ABO (ABO, alpha 1-3-N-acetylgalactosaminyltransferase and alpha 1-3-galactosyltransferase)
- ACE (angiotensin I converting enzyme)
- ACE2 (angiotensin converting enzyme 2)
- AGA (aspartylglucosaminidase)
- AGTR2 (angiotensin II receptor type 2)
- ANG (angiogenin)
- AQP2 (aquaporin 2)
- ARHGEF1 (Rho guanine nucleotide exchange factor 1)
- ATP6AP2 (ATPase H+ transporting accessory protein 2)
- AVP (arginine vasopressin)
- AVPR2 (arginine vasopressin receptor 2)
- BAX (BCL2 associated X, apoptosis regulator)
- BCR (BCR activator of RhoGEF and GTPase)
- BSND (barttin CLCNK type accessory subunit beta)
- C4B (complement C4B (Chido/Rodgers blood group))
- CA2 (carbonic anhydrase 2)
- CASR (calcium sensing receptor)
- CAV1 (caveolin 1)
- CBS (cystathionine beta-synthase)
- CD34 (CD34 molecule)
- CETP (cholesteryl ester transfer protein)
- CLC (Charcot-Leyden crystal galectin)
- CLCNKA (chloride voltage-gated channel Ka)
- CLCNKB (chloride voltage-gated channel Kb)
- CLDN1 (claudin 1)
- CLDN10 (claudin 10)
- CLDN16 (claudin 16)
- CLDN19 (claudin 19)
- COL4A5 (collagen type IV alpha 5 chain)
- CTNS (cystinosin, lysosomal cystine transporter)
- CUL3 (cullin 3)
- CYP11A1 (cytochrome P450 family 11 subfamily A member 1)
- DBP (D-box binding PAR bZIP transcription factor)
- DCT (dopachrome tautomerase)
- DMD (dystrophin)
- DUSP1 (dual specificity phosphatase 1)
- EGF (epidermal growth factor)
- EGFR (epidermal growth factor receptor)
- EYA1 (EYA transcriptional coactivator and phosphatase 1)
- FAM111A (FAM111 trypsin like peptidase A)
- GAN (gigaxonin)
- GOT1 (glutamic-oxaloacetic transaminase 1)
- GRP (gastrin releasing peptide)
- HFE (homeostatic iron regulator)
- HMOX1 (heme oxygenase 1)
- HNF1B (HNF1 homeobox B)
- HP (haptoglobin)
- KCNA1 (potassium voltage-gated channel subfamily A member 1)
- KCNJ1 (potassium inwardly rectifying channel subfamily J member 1)
- KCNJ10 (potassium inwardly rectifying channel subfamily J member 10)
- KDR (kinase insert domain receptor)
- KIT (KIT proto-oncogene, receptor tyrosine kinase)
- KLHL3 (kelch like family member 3)
- MAGED2 (MAGE family member D2)
- MALL (mal, T cell differentiation protein like)
- MARS1 (methionyl-tRNA synthetase 1)
- MEFV (MEFV innate immunity regulator, pyrin)
- MICA (MHC class I polypeptide-related sequence A)
- MSC (musculin)
- NOS3 (nitric oxide synthase 3)
- NPHS2 (NPHS2 stomatin family member, podocin)
- NUCLEOLIN (nucleolin multifunctional protein)
- OCRL (OCRL inositol polyphosphate-5-phosphatase)
- OSM (oncostatin M)
- OSR1 (odd-skipped related transcription factor 1)
- OTC (ornithine transcarbamylase)
- OXGR1 (oxoglutarate receptor 1)
- PAX2 (paired box 2)
- PCBD1 (pterin-4 alpha-carbinolamine dehydratase 1)
- PKD2 (polycystin 2, transient receptor potential cation channel)
- PKHD1 (PKHD1 ciliary IPT domain containing fibrocystin/polyductin)
- POLE (DNA polymerase epsilon, catalytic subunit)
- POMC (proopiomelanocortin)
- PPARGC1A (PPARG coactivator 1 alpha)
- PPP1R12A (protein phosphatase 1 regulatory subunit 12A)
- PROM1 (prominin 1)
- PTGS2 (prostaglandin-endoperoxide synthase 2)
- PTH (parathyroid hormone)
- PTK2 (protein tyrosine kinase 2)
- PTS (6-pyruvoyltetrahydropterin synthase)
- PVALB (parvalbumin)
- RBP4 (retinol binding protein 4)
- REN (renin)
- RGS2 (regulator of G protein signaling 2)
- RHO (rhodopsin)
- RHOA (ras homolog family member A)
- RIDA (reactive intermediate imine deaminase A)
- SARS2 (seryl-tRNA synthetase 2, mitochondrial)
- SCD (stearoyl-CoA desaturase)
- SCN5A (sodium voltage-gated channel alpha subunit 5)
- SCNN1B (sodium channel epithelial 1 subunit beta)
- SGK1 (serum/glucocorticoid regulated kinase 1)
- SHC1 (SHC adaptor protein 1)
- SIRT1 (sirtuin 1)
- SLC12A1 (solute carrier family 12 member 1)
- SLC12A2 (solute carrier family 12 member 2)
- SLC12A3 (solute carrier family 12 member 3)
- SLC12A4 (solute carrier family 12 member 4)
- SLC12A5 (solute carrier family 12 member 5)
- SLC12A6 (solute carrier family 12 member 6)
- SLC12A8 (solute carrier family 12 member 8)
- SLC12A9 (solute carrier family 12 member 9)
- SLC26A3 (solute carrier family 26 member 3)
- SLC26A4 (solute carrier family 26 member 4)
- SLC3A1 (solute carrier family 3 member 1)
- SLC4A8 (solute carrier family 4 member 8)
- SLC4A9 (solute carrier family 4 member 9)
- SLC7A9 (solute carrier family 7 member 9)
- SRC (SRC proto-oncogene, non-receptor tyrosine kinase)
- SRI (sorcin)
- STK39 (serine/threonine kinase 39)
- TG (thyroglobulin)
- TRPC6 (transient receptor potential cation channel subfamily C member 6)
- TRPM6 (transient receptor potential cation channel subfamily M member 6)
- TRPV4 (transient receptor potential cation channel subfamily V member 4)
- TRPV5 (transient receptor potential cation channel subfamily V member 5)
- TRPV6 (transient receptor potential cation channel subfamily V member 6)
- UBC (ubiquitin C)
- WNK1 (WNK lysine deficient protein kinase 1)
- WNK4 (WNK lysine deficient protein kinase 4)
